# NFIC (nuclear factor I C) (part 1 of 3)

Organism: Homo sapiens
Source: TFLink, small- and large-scale evidence

Targets (10535):
A1BG, A1CF, A2M, A2ML1, A4GNT, AAAS, AAGAB, AAK1, AAMDC, AAMP, AAR2, AARS1, AARS2, AASDH, AASDHPPT, ABCA10, ABCA12, ABCA2, ABCA3, ABCA5, ABCA6, ABCA7, ABCA8, ABCA9, ABCB10,
ABCB4, ABCB6, ABCB9, ABCC1, ABCC12, ABCC2, ABCC3, ABCC4, ABCC5, ABCD2, ABCD3, ABCE1, ABCF1, ABCF2, ABCF3, ABHD11, ABHD12, ABHD13, ABHD14A, ABHD14A-ACY1, ABHD14B, ABHD15, ABHD16A, ABHD17B, ABHD17C,
ABHD18, ABHD2, ABHD4, ABHD5, ABHD8, ABI2, ABITRAM, ABL1, ABL2, ABLIM1, ABLIM2, ABR, ABRAXAS2, ABT1, ABTB1, ABTB2, ACAA1, ACAA2, ACACA, ACACB, ACAD10, ACAD9, ACADM, ACADSB, ACAP3,
ACAT1, ACAT2, ACBD3, ACBD4, ACBD5, ACBD7, ACCS, ACE2, ACHE, ACIN1, ACKR2, ACLY, ACO2, ACOT11, ACOT13, ACOT2, ACOT6, ACOT9, ACOX1, ACOX2, ACOX3, ACP1, ACP2, ACP3, ACP5,
ACP6, ACRBP, ACSF2, ACSF3, ACSL1, ACSL3, ACSL5, ACSL6, ACSM1, ACSM3, ACSM4, ACSM5, ACSS1, ACSS2, ACTA2, ACTB, ACTBL2, ACTG1, ACTL6B, ACTMAP, ACTN1, ACTN2, ACTN3, ACTN4, ACTR1A,
ACTR1B, ACTR2, ACTR3, ACTR3C, ACTR5, ACTR6, ACTR8, ACVR1, ACVR1C, ACVR2A, ACVR2B, ACYP1, ACYP2, ADA, ADA2, ADAM12, ADAM15, ADAM17, ADAM18, ADAM19, ADAM22, ADAM33, ADAMDEC1, ADAMTS1, ADAMTS10,
ADAMTS12, ADAMTS14, ADAMTS15, ADAMTS3, ADAMTS6, ADAMTSL1, ADAMTSL2, ADAMTSL3, ADAMTSL5, ADAP1, ADAP2, ADAR, ADARB1, ADARB2, ADAT1, ADAT2, ADAT3, ADCK1, ADCK2, ADCY10, ADCY3, ADCY6, ADCY7, ADCYAP1, ADD1,
ADD2, ADD3, ADGRA3, ADGRB2, ADGRB3, ADGRD1, ADGRE5, ADGRF1, ADGRF3, ADGRF5, ADGRG1, ADGRG3, ADGRG6, ADGRL1, ADGRL2, ADGRV1, ADH4, ADH5, ADH6, ADHFE1, ADI1, ADIG, ADIPOR2, ADK, ADM,
ADNP, ADO, ADORA1, ADORA2A, ADORA3, ADPGK, ADPRHL1, ADPRS, ADRA1A, ADRA1D, ADRA2A, ADRM1, ADSL, ADSS1, ADSS2, ADTRP, AEBP1, AEBP2, AFAP1, AFAP1L2, AFF1, AFF3, AFF4, AFG1L, AFG2B,
AFG3L2, AFM, AFMID, AFP, AFTPH, AGA, AGAP1, AGAP3, AGBL3, AGBL5, AGFG1, AGFG2, AGK, AGL, AGMAT, AGMO, AGO2, AGPAT1, AGPAT2, AGPAT3, AGPAT4, AGPAT5, AGPS, AGR2, AGT,
AGTPBP1, AGXT, AHCTF1, AHCY, AHCYL2, AHDC1, AHI1, AHNAK, AHNAK2, AHR, AHSA2P, AHSG, AIDA, AIFM2, AIG1, AIM2, AIMP1, AIMP2, AIP, AJAP1, AJUBA, AK1, AK2, AK3, AK4,
AK5, AK6, AK7, AK9, AKAP1, AKAP10, AKAP11, AKAP13, AKAP14, AKAP17A, AKAP3, AKAP5, AKAP6, AKAP7, AKAP8L, AKAP9, AKIRIN1, AKIRIN2, AKNA, AKNAD1, AKR1B1, AKR1B10, AKR1B15, AKR1C1, AKR1C4,
AKR1D1, AKT1, AKT1S1, AKT2, AKTIP, ALAS1, ALB, ALCAM, ALDH16A1, ALDH18A1, ALDH1A2, ALDH3A1, ALDH3A2, ALDH3B1, ALDH3B2, ALDH4A1, ALDH5A1, ALDH6A1, ALDH7A1, ALDOA, ALDOC, ALG1, ALG10, ALG10B, ALG14,
ALG1L1P, ALG1L2, ALG3, ALG5, ALG6, ALG8, ALG9, ALK, ALKBH1, ALKBH2, ALKBH3, ALKBH4, ALKBH5, ALKBH7, ALLC, ALOX15, ALOX5, ALOX5AP, ALOXE3, ALPK1, ALPK2, ALPL, ALS2, ALYREF, AMACR,
AMBP, AMBRA1, AMD1, AMDHD1, AMDHD2, AMELX, AMELY, AMH, AMIGO3, AMMECR1L, AMN1, AMOTL1, AMOTL2, AMPD3, AMPH, AMZ1, AMZ2, ANAPC1, ANAPC10, ANAPC11, ANAPC13, ANAPC15, ANAPC16, ANAPC2, ANAPC4,
ANAPC5, ANAPC7, ANG, ANGEL1, ANGPT1, ANGPTL1, ANGPTL2, ANGPTL4, ANGPTL6, ANGPTL8, ANK1, ANK2, ANK3, ANKFY1, ANKHD1, ANKHD1-EIF4EBP3, ANKIB1, ANKLE2, ANKMY1, ANKRD1, ANKRD10, ANKRD11, ANKRD12, ANKRD13A, ANKRD13B,
ANKRD13C, ANKRD13C-DT, ANKRD17, ANKRD18A, ANKRD2, ANKRD22, ANKRD23, ANKRD24, ANKRD26, ANKRD28, ANKRD31, ANKRD33, ANKRD33B, ANKRD36, ANKRD36B, ANKRD37, ANKRD39, ANKRD40, ANKRD46, ANKRD50, ANKRD54, ANKRD6, ANKRD63, ANKS1A, ANKS4B,
ANKS6, ANKUB1, ANKZF1, ANLN, ANO10, ANO4, ANO5, ANO6, ANO8, ANP32B, ANP32E, ANPEP, ANTKMT, ANTXR2, ANTXRL, ANXA1, ANXA10, ANXA11, ANXA2, ANXA2R, ANXA4, ANXA5, ANXA6, ANXA9, AOC2,
AOC3, AOPEP, AOX1, AP1AR, AP1G1, AP1G2, AP1M1, AP1S1, AP1S2, AP2A1, AP2A2, AP2B1, AP2M1, AP2S1, AP3B1, AP3B2, AP3D1, AP3M1, AP3M2, AP3S1, AP3S2, AP4B1, AP4E1, AP4M1, AP5B1,
AP5S1, AP5Z1, APAF1, APBA1, APBA3, APBB1, APBB1IP, APBB2, APC, APCDD1L, APEH, APELA, APEX1, APH1A, API5, APIP, APLF, APLN, APLP2, APMAP, APOA2, APOA5, APOB, APOBEC3B, APOBEC3H,
APOBEC4, APOBR, APOC2, APOC3, APOC4, APOF, APOH, APOL1, APOL4, APOL6, APOLD1, APOO, APOOL, APP, APPL2, APRT, APTX, AQP1, AQP11, AQP3, AQP5, AQP6, AQP7, AQP8, AQR,
AR, ARAP2, ARAP3, ARB2A, AREG, AREL1, ARF3, ARF5, ARF6, ARFGEF1, ARFGEF2, ARFIP1, ARFIP2, ARFRP1, ARG1, ARG2, ARHGAP1, ARHGAP10, ARHGAP11B, ARHGAP12, ARHGAP15, ARHGAP17, ARHGAP18, ARHGAP19, ARHGAP21,
ARHGAP22, ARHGAP23, ARHGAP24, ARHGAP25, ARHGAP26, ARHGAP27, ARHGAP31, ARHGAP32, ARHGAP35, ARHGAP4, ARHGAP40, ARHGAP45, ARHGAP5, ARHGAP6, ARHGAP9, ARHGDIA, ARHGDIB, ARHGEF1, ARHGEF10, ARHGEF10L, ARHGEF11, ARHGEF12, ARHGEF16, ARHGEF17, ARHGEF19,
ARHGEF2, ARHGEF28, ARHGEF3, ARHGEF37, ARHGEF39, ARHGEF6, ARHGEF7, ARHGEF9, ARID1A, ARID1B, ARID2, ARID3A, ARID3B, ARID4A, ARID5A, ARID5B, ARIH1, ARIH2, ARK2N, ARL1, ARL11, ARL14EPL, ARL15, ARL16, ARL2,
ARL2-SNX15, ARL2BP, ARL4A, ARL4D, ARL5B, ARL6IP1, ARL6IP5, ARL8B, ARMC1, ARMC5, ARMC7, ARMC8, ARMC9, ARMCX4, ARMH2, ARMH3, ARNT2, ARPC1A, ARPC1B, ARPC2, ARPC3, ARPC4, ARPC4-TTLL3, ARPC5L, ARRDC1,
ARRDC2, ARRDC3, ARSB, ARSD, ARSF, ARSG, ARSJ, ARSK, ART3, ART4, ARV1, ARVCF, ASAH1, ASAH2, ASAH2B, ASAP1, ASAP2, ASB1, ASB12, ASB13, ASB16, ASB2, ASB3, ASB4, ASB5,
ASB6, ASB7, ASB8, ASB9, ASCC1, ASCC2, ASDURF, ASF1A, ASGR1, ASGR2, ASH1L, ASIC1, ASIC3, ASIC4, ASNS, ASNSD1, ASPG, ASPH, ASPHD2, ASPM, ASPN, ASPNAT, ASPSCR1, ASS1, ASXL1,
ASXL2, ATAD1, ATAD2, ATAD2B, ATAD3A, ATAD5, ATAT1, ATF1, ATF3, ATF4, ATF5, ATF6, ATF6B, ATF7, ATF7-NPFF, ATF7IP, ATF7IP2, ATG10, ATG101, ATG12, ATG13, ATG14, ATG16L1, ATG16L2, ATG2A,
ATG3, ATG4B, ATG4D, ATG5, ATG9A, ATG9B, ATIC, ATL1, ATL2, ATL3, ATM, ATMIN, ATN1, ATOH1, ATOH8, ATOSA, ATP10D, ATP11A, ATP11C, ATP13A2, ATP13A3, ATP13A4, ATP13A5, ATP1A1, ATP1A3,
ATP1A4, ATP1B1, ATP1B3, ATP2A2, ATP2B1, ATP2B3, ATP2B4, ATP2C1, ATP5F1A, ATP5F1E, ATP5IF1, ATP5MC1, ATP5MC2, ATP5MC3, ATP5MF, ATP5MF-PTCD1, ATP5MG, ATP5MGL, ATP5MK, ATP5PB, ATP5PF, ATP6AP1L, ATP6V0A1, ATP6V0A2, ATP6V0B,
ATP6V0C, ATP6V0D1, ATP6V0D2, ATP6V0E1, ATP6V0E2, ATP6V1A, ATP6V1B1, ATP6V1C1, ATP6V1E1, ATP6V1F, ATP6V1G1, ATP6V1G2, ATP6V1G2-DDX39B, ATP6V1H, ATP7A, ATP7B, ATP8A1, ATP8A2, ATP8B1, ATP8B3, ATPAF2, ATPSCKMT, ATR, ATRAID, ATRN,
ATXN1, ATXN10, ATXN1L, ATXN2, ATXN2L, ATXN3, ATXN7, ATXN7L1, ATXN7L2, ATXN7L3, ATXN7L3B, AUNIP, AUP1, AURKA, AURKAIP1, AURKB, AUTS2, AVPI1, AVPR2, AXIN2, AXL, AZGP1, AZI2, AZIN1, B2M,
B3GALNT2, B3GALT4, B3GALT6, B3GAT2, B3GAT3, B3GLCT, B3GNT2, B3GNT3, B3GNT5, B3GNT8, B4GALT2, B4GALT3, B4GALT4, B4GALT6, B4GALT7, B4GAT1, B9D1, BAALC, BABAM2, BACE1, BACE2, BACH1, BACH2, BAD, BAG3,
BAG4, BAG5, BAG6, BAHCC1, BAIAP2, BANF1, BANK1, BANP, BAP1, BAP18, BARD1, BARHL1, BARX1, BASP1, BATF, BATF2, BAX, BAZ1B, BAZ2A, BAZ2B, BBC3, BBIP1, BBLN, BBOF1, BBOX1,
BBS1, BBS10, BBS2, BBS7, BBX, BCAM, BCAP29, BCAP31, BCAR1, BCAR3, BCAS3, BCAT1, BCAT2, BCCIP, BCKDHA, BCKDK, BCL10, BCL2, BCL2A1, BCL2L1, BCL2L11, BCL2L12, BCL2L13, BCL2L15, BCL2L2,
BCL3, BCL6, BCL7A, BCL7C, BCL9, BCL9L, BCLAF1, BCO2, BCOR, BCR, BCS1L, BDH1, BDH2, BDKRB1, BDKRB2, BDP1, BECN1, BEND3, BEND5, BEND6, BEST1, BEST3, BEX1, BEX3, BEX4,
BFAR, BFSP1, BFSP2, BGLAP, BGN, BHLHA15, BHLHE40, BHLHE41, BICD1, BICD2, BICDL1, BICDL2, BICRA, BICRAL, BIN1, BIN2, BIN3, BIRC2, BIRC3, BIRC5, BIVM, BIVM-ERCC5, BKGD, BLCAP, BLM,
BLMH, BLNK, BLOC1S1, BLOC1S2, BLOC1S3, BLOC1S5, BLOC1S5-TXNDC5, BLOC1S6, BLTP3A, BLVRA, BMAL2, BMERB1, BMF, BMI1, BMP1, BMP2K, BMP4, BMP7, BMP8A, BMP8B, BMPER, BMPR1A, BMPR1B, BMPR2, BMS1,
BMX, BNC1, BNC2, BNIP1, BNIP3, BOC, BOD1, BOD1L1, BOLA1, BOLA3, BOP1, BORCS5, BORCS7, BORCS7-ASMT, BORCS8, BPGM, BPHL, BPIFB2, BPNT1, BPTF, BRAF, BRAP, BRAT1, BRCA1, BRCA2,
BRD10, BRD2, BRD4, BRD7, BRD9, BRF2, BRI3, BRI3BP, BRIP1, BRIX1, BRK1, BRME1, BRMS1, BRMS1L, BROX, BRPF1, BRWD1, BRWD3, BSCL2, BSDC1, BSG, BSND, BST2, BTAF1, BTBD1,
BTBD10, BTBD16, BTBD18, BTBD19, BTBD3, BTF3, BTF3L4, BTG1, BTG2, BTG3, BTK, BTLA, BTN3A2, BTN3A3, BTNL8, BTRC, BUB1, BUB1B, BUB3, BUD13, BUD23, BUD31, BYSL, BZW2, C10orf67,
C11orf21, C11orf24, C11orf40, C11orf42, C11orf52, C11orf68, C11orf71, C11orf91, C11orf96, C11orf98, C12orf42, C12orf56, C12orf57, C12orf60, C12orf76, C13orf46, C14orf119, C14orf132, C14orf180, C14orf93, C15orf40, C15orf61, C15orf62, C16orf86, C16orf96,
C17orf58, C17orf67, C17orf75, C18orf21, C18orf32, C19orf12, C19orf25, C19orf38, C19orf44, C19orf47, C19orf53, C19orf73, C1D, C1GALT1, C1GALT1C1L, C1orf105, C1orf122, C1orf159, C1orf174, C1orf185, C1orf210, C1orf216, C1orf232, C1orf52, C1orf53,
C1orf56, C1QBP, C1QC, C1QL1, C1QL4, C1QTNF2, C1QTNF6, C1QTNF9, C1QTNF9B, C1RL, C20orf141, C20orf204, C21orf58, C21orf91, C22orf39, C22orf46P, C2CD2L, C2CD3, C2CD4A, C2CD5, C2orf15, C2orf42, C2orf68, C2orf76, C2orf81,
C2orf92, C3, C3AR1, C3orf38, C3orf49, C3orf52, C3orf86P, C4A, C4BPB, C4orf36, C4orf51, C4orf54, C5, C5AR1, C5orf15, C5orf22, C5orf24, C5orf34, C5orf52, C5orf63, C6orf132, C6orf47, C6orf52, C6orf62, C6orf89,
C7orf25, C8A, C8B, C8G, C8orf33, C8orf44, C8orf58, C8orf74, C8orf76, C8orf82, C8orf88, C9, C9orf152, C9orf43, C9orf85, CA1, CA12, CA13, CA14, CA8, CA9, CAAP1, CAB39, CAB39L, CABCOCO1,
CABIN1, CABLES1, CABP4, CABYR, CACFD1, CACHD1, CACNA1A, CACNA1D, CACNA1S, CACNA2D1, CACNA2D2, CACNB1, CACNB4, CACNG2, CACNG4, CACUL1, CACYBP, CAD, CADM4, CAGE1, CALCB, CALCOCO1, CALCOCO2, CALCRL, CALD1,
CALHM3, CALHM5, CALM1, CALM2, CALM3, CALML4, CALML6, CALR, CALR3, CALY, CAMK1, CAMK2D, CAMK2G, CAMKK1, CAMKMT, CAMLG, CAMP, CAMSAP2, CAMTA1, CAMTA2, CAND1, CANT1, CANX, CAP1, CAPG,
CAPN1, CAPN10, CAPN12, CAPN14, CAPN15, CAPN2, CAPN5, CAPN8, CAPRIN1, CAPRIN2, CAPS, CAPS2, CAPZA1, CAPZA2, CAPZB, CARD10, CARD19, CARD8, CARF, CARHSP1, CARINH, CARM1, CARMIL1, CARNMT1, CARS2,
CASC3, CASD1, CASKIN2, CASP10, CASP2, CASP3, CASP4, CASP6, CASP7, CASP8, CASP9, CASQ1, CASS4, CAST, CASTOR1, CASTOR3P, CASZ1, CAT, CATSPERB, CATSPERD, CATSPERG, CATSPERZ, CAV1, CAV2, CAVIN1,
CAVIN2, CAVIN3, CBARP, CBFA2T2, CBFA2T3, CBFB, CBL, CBLB, CBLC, CBLIF, CBLL1, CBLN3, CBR1, CBR3, CBR4, CBX1, CBX2, CBX3, CBX4, CBX5, CBX6, CBX7, CBY1, CBY2, CC2D1A,
CC2D1B, CCAR1, CCAR2, CCBE1, CCDC102A, CCDC102B, CCDC106, CCDC107, CCDC110, CCDC117, CCDC12, CCDC121, CCDC124, CCDC125, CCDC126, CCDC13, CCDC134, CCDC136, CCDC137, CCDC138, CCDC141, CCDC142, CCDC146, CCDC148, CCDC15,
CCDC150, CCDC154, CCDC159, CCDC160, CCDC17, CCDC18, CCDC180, CCDC181, CCDC183, CCDC186, CCDC190, CCDC192, CCDC25, CCDC28B, CCDC33, CCDC39, CCDC43, CCDC47, CCDC50, CCDC54, CCDC57, CCDC59, CCDC6, CCDC62, CCDC63,
CCDC69, CCDC7, CCDC71L, CCDC77, CCDC78, CCDC8, CCDC82, CCDC85A, CCDC85B, CCDC85C, CCDC86, CCDC88A, CCDC88B, CCDC88C, CCDC89, CCDC9, CCDC90B, CCDC91, CCDC92, CCDC93, CCDC97, CCDC9B, CCHCR1, CCL15, CCL15-CCL14,
CCL16, CCL17, CCL2, CCL20, CCL22, CCL25, CCL28, CCL3, CCL3L1, CCL5, CCM2, CCN1, CCN2, CCN3, CCN5, CCNA2, CCNB1, CCNB1IP1, CCNB2, CCNC, CCND1, CCND2, CCND3, CCNE1, CCNG1,
CCNG2, CCNI, CCNJL, CCNK, CCNL1, CCNL2, CCNO, CCNT2, CCNY, CCNYL1, CCR1, CCR2, CCR3, CCR4, CCR5, CCR7, CCR8, CCR9, CCS, CCSER1, CCSER2, CCT2, CCT3, CCT4, CCT5,
CCT6A, CCT6B, CCT8, CCZ1, CCZ1B, CD101, CD109, CD14, CD151, CD163, CD163L1, CD164, CD1C, CD1D, CD200R1, CD226, CD24, CD244, CD248, CD27, CD274, CD28, CD2AP, CD2BP2, CD302,
CD320, CD33, CD34, CD36, CD37, CD40, CD44, CD46, CD48, CD52, CD53, CD55, CD58, CD59, CD63, CD68, CD69, CD70, CD72, CD74, CD79A, CD80, CD82, CD83, CD86,
CD9, CD99, CDAN1, CDC123, CDC14A, CDC14B, CDC16, CDC20, CDC23, CDC25B, CDC25C, CDC26, CDC34, CDC37, CDC37L1, CDC40, CDC42, CDC42BPA, CDC42BPB, CDC42EP1, CDC42EP2, CDC42EP3, CDC42EP4, CDC42SE1, CDC42SE2,
CDC45, CDC50A, CDC5L, CDC73, CDCA2, CDCA3, CDCA4, CDCA5, CDCA7, CDCA7L, CDCA8, CDH17, CDH18, CDH2, CDH22, CDH23, CDH24, CDH26, CDH6, CDHR2, CDHR4, CDIN1, CDIP1, CDIPT, CDK1,
CDK10, CDK11A, CDK11B, CDK12, CDK13, CDK14, CDK15, CDK16, CDK17, CDK18, CDK19, CDK4, CDK5R1, CDK5RAP1, CDK5RAP2, CDK6, CDK7, CDK8, CDKAL1, CDKL1, CDKL2, CDKL3, CDKL4, CDKN1A, CDKN1B,
CDKN1C, CDKN2AIP, CDKN2B, CDKN2C, CDKN2D, CDKN3, CDON, CDR2L, CDS1, CDT1, CDV3, CDYL, CEACAM1, CEACAM19, CEBPA, CEBPG, CEBPZ, CELA3A, CELA3B, CELF1, CELF3, CELSR1, CELSR3, CEMP1, CENPA,
CENPB, CENPC, CENPE, CENPF, CENPH, CENPI, CENPK, CENPL, CENPM, CENPP, CENPQ, CENPS, CENPS-CORT, CENPT, CENPU, CENPW, CENPX, CEP104, CEP112, CEP120, CEP128, CEP131, CEP135, CEP152, CEP162,
CEP170, CEP170B, CEP250, CEP290, CEP295, CEP350, CEP44, CEP55, CEP57, CEP57L1, CEP63, CEP76, CEP78, CEP85, CEP89, CEP95, CEP97, CEPT1, CERCAM, CERS4, CERS6, CERT1, CES2, CETN3, CFAP119,
CFAP144, CFAP20, CFAP206, CFAP210, CFAP298-TCP10L, CFAP36, CFAP410, CFAP418, CFAP45, CFAP46, CFAP52, CFAP53, CFAP54, CFAP58, CFAP61, CFAP68, CFAP69, CFAP70, CFAP74, CFAP95, CFAP96, CFAP97, CFAP97D1, CFB, CFDP1,
CFHR4, CFI, CFL1, CFL2, CFLAR, CFP, CGA, CGGBP1, CGRRF1, CHAC1, CHAC2, CHAF1A, CHAMP1, CHAT, CHCHD1, CHCHD10, CHCHD2, CHCHD4, CHCHD6, CHCHD7, CHCT1, CHD1, CHD2, CHD3, CHD5,
CHD6, CHD7, CHD8, CHD9, CHDH, CHEK2, CHERP, CHFR, CHI3L2, CHIC2, CHKA, CHM, CHMP1B, CHMP2A, CHMP2B, CHMP4B, CHMP4C, CHMP7, CHN1, CHN2, CHODL, CHORDC1, CHP1, CHPF, CHPT1,
CHRAC1, CHRDL1, CHRM1, CHRNA1, CHRNA9, CHRNE, CHST11, CHST12, CHST15, CHST3, CHST4, CHST6, CHST7, CHSY1, CHTF18, CHTOP, CHUK, CIAO1, CIAO2A, CIAO2B, CIAO3, CIAPIN1, CIB1, CIB2, CIB4,
CIC, CIDEB, CIDEC, CIITA, CILK1, CILP, CIMAP1B, CIMIP2C, CINP, CIP2A, CIPC, CIRBP, CIROZ, CIRSR, CISD1, CISD3, CISH, CIT, CITED1, CITED2, CKAP2, CKAP2L, CKAP5, CKB, CKLF,
CKLF-CMTM1, CKMT2, CKS1B, CKS2, CLASP1, CLASP2, CLASRP, CLCC1, CLCF1, CLCN1, CLCN2, CLCN3, CLCN6, CLCN7, CLDN1, CLDN12, CLDN14, CLDN16, CLDN2, CLDN3, CLDN34, CLDN4, CLDN6, CLDND1, CLEC11A,
CLEC16A, CLEC17A, CLEC19A, CLEC2D, CLEC7A, CLECL1, CLIC1, CLIC2, CLIC3, CLIC4, CLIC5, CLINT1, CLIP1, CLIP4, CLK1, CLK2, CLK3, CLK4, CLMB, CLMN, CLMP, CLN3, CLN6, CLN8, CLNS1A,
CLP1, CLPB, CLPTM1, CLPTM1L, CLPX, CLSPN, CLSTN1, CLSTN3, CLTB, CLTC, CLTCL1, CLU, CLUH, CLUL1, CLVS1, CMBL, CMC1, CMC2, CMIP, CMKLR1, CMSS1, CMTM3, CMTM6, CMTR1, CMTR2,
CNBD2, CNBP, CNDP2, CNEP1R1, CNGA1, CNGB1, CNIH3, CNIH4, CNKSR3, CNN1, CNN3, CNNM2, CNNM3, CNNM4, CNOT1, CNOT11, CNOT12, CNOT2, CNOT4, CNOT6, CNOT7, CNOT8, CNOT9, CNP, CNPPD1,
CNPY3, CNPY4, CNRIP1, CNST, CNTD1, CNTF, CNTLN, CNTN2, CNTNAP1, CNTRL, COA1, COA5, COA6, COA8, COASY, COBLL1, COCH, COG1, COG2, COG3, COG4, COG5, COG7, COIL, COL10A1,
COL11A1, COL12A1, COL13A1, COL16A1, COL18A1, COL19A1, COL1A1, COL1A2, COL27A1, COL28A1, COL2A1, COL3A1, COL4A2, COL4A3, COL4A4, COL5A1, COL7A1, COL9A1, COL9A2, COLEC11, COMMD1, COMMD10, COMMD2, COMMD4, COMMD5,
COMMD6, COMMD8, COMMD9, COMT, COMTD1, COP1, COPB2, COPE, COPG1, COPG2, COPRS, COPS2, COPS4, COPS5, COPS6, COPS7A, COPS7B, COPS8, COPS9, COPZ1, COQ10A, COQ3, COQ4, COQ5, COQ6,
COQ7, COQ8B, COQ9, CORIN, CORO1A, CORO1C, CORO2A, CORO6, CORO7, CORO7-PAM16, COTL1, COX10, COX11, COX14, COX15, COX16, COX19, COX20, COX4I1, COX6A1, COX6B2, COX6C, COX7A2, COX7A2L, COX7B,
COX7C, COX8A, COXFA4, CP, CPA4, CPAP, CPB2, CPD, CPE, CPEB2, CPEB3, CPED1, CPM, CPNE1, CPNE2, CPNE4, CPNE8, CPOX, CPPED1, CPQ, CPS1, CPSF1, CPSF3, CPSF4, CPSF7,
CPT1A, CPVL, CPXM1, CPZ, CR2, CRABP2, CRACD, CRACDL, CRACR2B, CRADD, CRAMP1, CRBN, CRCP, CREB1, CREB3, CREB3L1, CREB3L2, CREB3L4, CREB5, CREBL2, CREBRF, CRELD1, CREM, CRIM1, CRIP2,
CRIPAK, CRIPT, CRIPTO, CRISPLD2, CRK, CRKL, CRLF2, CRLF3, CRLS1, CRNKL1, CROCC, CROCC2, CROT, CRTAP, CRTC1, CRTC2, CRTC3, CRY1, CRY2, CRYAB, CRYBB1, CRYBG1, CRYBG2, CRYGC, CRYGS,
CRYL1, CRYZ, CRYZL1, CS, CSAD, CSDE1, CSF1, CSF1R, CSF2, CSF2RA, CSF2RB, CSGALNACT2, CSH1, CSH2, CSK, CSKMT, CSMD1, CSNK1A1, CSNK1D, CSNK1G2, CSNK1G3, CSNK2A1, CSNK2A2, CSNK2B, CSPG4,
CSPG5, CSPP1, CSRNP1, CSRNP2, CSRP1, CST6, CSTB, CSTF1, CSTF2T, CSTPP1, CT62, CTBP2, CTCF, CTCFL, CTDP1, CTDSP1, CTDSP2, CTDSPL2, CTF1, CTHRC1, CTNNA1, CTNNA3, CTNNAL1, CTNNB1, CTNNBIP1,
CTNNBL1, CTNND1, CTNS, CTRB1, CTSA, CTSB, CTSC, CTSD, CTSH, CTSO, CTSS, CTSZ, CTTN, CTTNBP2, CTTNBP2NL, CTU1, CTU2, CTXN2, CUEDC1, CUEDC2, CUL2, CUL3, CUL4A, CUL4B, CUL5,
CUL7, CUL9, CUTA, CUTC, CUX1, CUZD1, CWC15, CWC22, CWC25, CWC27, CWF19L1, CWF19L2, CX3CL1, CXADR, CXCL10, CXCL11, CXCL17, CXCL8, CXCR3, CXCR4, CXCR6, CXorf38, CXXC4, CXXC5, CYB561,
CYB561A3, CYB561D1, CYB561D2, CYB5A, CYB5B, CYB5D2, CYB5R3, CYB5R4, CYB5R5, CYBA, CYBC1, CYBRD1, CYCS, CYFIP1, CYGB, CYLD, CYP11A1, CYP17A1, CYP1A1, CYP1A2, CYP1B1, CYP20A1, CYP26A1, CYP26B1, CYP26C1,
CYP27A1, CYP27B1, CYP2R1, CYP2U1, CYP2W1, CYP39A1, CYP3A43, CYP46A1, CYP4B1, CYP4F11, CYP4F12, CYP4F2, CYP4F3, CYP4V2, CYP4X1, CYP51A1, CYP7A1, CYREN, CYRIB, CYS1, CYSLTR1, CYSRT1, CYTH1, CYTH2, CYTH3,
CYTIP, CZIB, D2HGDH, DAAM1, DAB1, DAB2, DAB2IP, DACT3, DAG1, DAGLB, DALRD3, DAND5, DAP, DAPK1, DAPK2, DAPK3, DAPL1, DAPP1, DARS1, DARS2, DAW1, DAXX, DAZAP1, DAZAP2, DBF4,
DBF4B, DBH, DBI, DBNDD2, DBNL, DBP, DBT, DBX1, DCAF1, DCAF11, DCAF12, DCAF13, DCAF16, DCAF17, DCAF4, DCAF4L2, DCAF5, DCAF6, DCAF7, DCAF8, DCAKD, DCBLD1, DCBLD2, DCD, DCDC2,
DCDC2B, DCHS2, DCK, DCLK2, DCLRE1A, DCLRE1B, DCLRE1C, DCN, DCP1A, DCPH1, DCSTAMP, DCTD, DCTN1, DCTN2, DCTN4, DCTN5, DCTPP1, DCUN1D2, DCUN1D3, DCUN1D4, DCUN1D5, DCX, DCXR, DDAH1, DDB1,
DDB2, DDC, DDIAS, DDIT3, DDIT4, DDN, DDO, DDR1, DDR2, DDRGK1, DDX1, DDX10, DDX17, DDX18, DDX19B, DDX20, DDX21, DDX23, DDX24, DDX25, DDX39A, DDX39B, DDX3X, DDX41, DDX42,
DDX43, DDX46, DDX47, DDX49, DDX5, DDX51, DDX54, DDX55, DDX59, DDX6, DEAF1, DECR2, DEF6, DEF8, DEFB124, DEGS1, DEK, DELE1, DELEC1, DEMA1, DENND10, DENND1A, DENND1B, DENND2A, DENND2B,
DENND2D, DENND3, DENND4A, DENND4B, DENND4C, DENND5A, DENND6A, DENND6B, DENR, DEPDC1, DEPDC4, DEPDC5, DEPDC7, DEPP1, DERL2, DES, DESI1, DESI2, DET1, DEXI, DFFA, DFFB, DGAT1, DGAT2, DGCR6L,
DGCR8, DGKA, DGKB, DGKD, DGKE, DGKG, DGKI, DGKQ, DGLUCY, DGUOK, DHCR24, DHCR7, DHDDS, DHFR, DHFR2, DHODH, DHPS, DHRS1, DHRS12, DHRS13, DHRS3, DHRS4L2, DHRSX, DHTKD1, DHX16,
DHX29, DHX30, DHX32, DHX33, DHX34, DHX35, DHX40, DHX58, DHX8, DHX9, DIABLO, DIAPH1, DIAPH3, DICER1, DIDO1, DIO1, DIO2, DIP2A, DIP2B, DIP2C, DIPK1A, DIPK1B, DIPK2A, DIRAS2, DIS3L,
DIS3L2, DISC1, DISP3, DIXDC1, DKFZp434P228, DKK1, DKK2, DKK3, DKK4, DKKL1, DLAT, DLC1, DLD, DLEU1, DLG1, DLG2, DLG3, DLG4, DLG5, DLGAP4, DLL1, DLL4, DLST, DLX2, DLX3,
DLX4, DLX5, DMAC2, DMAC2L, DMAP1, DMBX1, DMD, DMGDH, DMPK, DMRT2, DMRT3, DMTF1, DMTN, DMWD, DMXL1, DMXL2, DNAAF1, DNAAF10, DNAAF19, DNAAF3, DNAAF5, DNAAF8, DNAH1, DNAH11, DNAH14,
DNAH17, DNAH2, DNAH7, DNAH8, DNAI1, DNAI4, DNAJA1, DNAJA3, DNAJB1, DNAJB11, DNAJB12, DNAJB14, DNAJB2, DNAJB4, DNAJB5, DNAJB6, DNAJB8, DNAJB9, DNAJC10, DNAJC11, DNAJC13, DNAJC16, DNAJC17, DNAJC18, DNAJC19,
DNAJC2, DNAJC22, DNAJC24, DNAJC25, DNAJC25-GNG10, DNAJC27, DNAJC28, DNAJC30, DNAJC5B, DNAJC6, DNAJC8, DNAL1, DNAL4, DNASE1, DNASE1L3, DNASE2, DNER, DNHD1, DNLZ, DNM1L, DNM2, DNM3, DNMBP, DNMT1, DNMT3A,
DNPEP, DNPH1, DNTTIP2, DOCK10, DOCK2, DOCK4, DOCK5, DOCK6, DOCK7, DOCK8, DOCK9, DOHH, DOK2, DOK3, DOK7, DOLK, DONSON, DOP1A, DOP1B, DORIP1, DOT1L, DPAGT1, DPCD, DPF2, DPH1,
DPH2, DPH3, DPH5, DPH7, DPM1, DPM3, DPP3, DPP4, DPP6, DPP8, DPP9, DPT, DPY19L3, DPY19L4, DPY30, DPYS, DPYSL3, DPYSL4, DR1, DRAM1, DRAM2, DRAP1, DRC1, DRC3, DRC4,
DRC7, DRC9, DRG1, DRG2, DROSHA, DSCAML1, DSCC1, DSN1, DSP, DST, DSTN, DSTYK, DTD1, DTNA, DTNB, DTWD1, DTWD2, DTX4, DUOXA1, DUS1L, DUS2, DUS3L, DUS4L, DUSP1, DUSP10,
DUSP12, DUSP14, DUSP15, DUSP16, DUSP19, DUSP2, DUSP22, DUSP23, DUSP28, DUSP4, DUSP5, DUSP6, DUSP8, DUSP9, DUT, DVL1, DVL2, DXO, DYM, DYNC1H1, DYNC1LI2, DYNC2I1, DYNC2I2, DYNLRB1, DYNLT2,
DYNLT3, DYNLT4, DYRK1A, DYRK1B, DYRK2, DYRK3, DYRK4, DYSF, DZANK1, DZIP1, DZIP1L, DZIP3, E2F2, E2F3, E2F5, E2F6, E2F7, E2F8, E4F1, EAF1, EAPP, EARS2, EBAG9, EBF1, EBF4,
EBI3, EBPL, ECD, ECE1, ECE2, ECH1, ECHDC1, ECHDC3, ECI1, ECSCR, ECSIT, ECT2, EDC3, EDC4, EDDM13, EDEM1, EDEM2, EDF1, EDN1, EDN2, EDNRA, EDRF1, EEA1, EED, EEF1A1,
EEF1AKMT2, EEF1AKMT3, EEF1AKMT4, EEF1AKMT4-ECE2, EEF1D, EEF1E1, EEF1E1-BLOC1S5, EEF2, EEF2K, EEFSEC, EEIG1, EEIG2, EEPD1, EFCAB10, EFCAB11, EFCAB12, EFCAB14, EFCAB7, EFEMP2, EFHB, EFHC1, EFHD1, EFL1, EFNA1, EFNA3,
EFNA4, EFNA5, EFNB1, EFR3B, EFTUD2, EGFL7, EGFL8, EGFR, EGLN2, EGR1, EGR2, EGR3, EHBP1, EHBP1L1, EHD1, EHD2, EHD4, EHF, EHMT1, EI24, EID3, EIF1, EIF1AD, EIF1B, EIF2A,
EIF2AK1, EIF2AK2, EIF2AK4, EIF2B1, EIF2B2, EIF2B3, EIF2B4, EIF2B5, EIF2D, EIF2S2, EIF2S3, EIF3A, EIF3D, EIF3E, EIF3F, EIF3G, EIF3H, EIF3I, EIF3L, EIF3M, EIF4A1, EIF4A2, EIF4A3, EIF4B, EIF4E,
EIF4EBP2, EIF4EBP3, EIF4ENIF1, EIF4G1, EIF4G2, EIF4G3, EIF4H, EIF5, EIF5A2, EIF5B, EIF6, EIPR1, ELAC1, ELAC2, ELANE, ELAPOR2, ELAVL1, ELAVL3, ELF1, ELF2, ELF3, ELFN2, ELK1, ELK4, ELL2,
ELL3, ELMO1, ELMO2, ELMO3, ELN, ELOA, ELOB, ELOF1, ELOVL1, ELOVL2, ELOVL3, ELOVL6, ELOVL7, ELP1, ELP2, ELP3, ELP4, ELP6, EMC1, EMC10, EMC2, EMC3, EMC4, EMC6, EMC7,
EMC8, EMC9, EMD, EME1, EMG1, EMID1, EMILIN1, EML1, EML2, EML3, EMP1, EMP2, EMP3, EMX1, EMX2, ENAH, ENAM, ENC1, ENDOG, ENG, ENKD1, ENKUR, ENO1, ENO3, ENOPH1,
ENOSF1, ENOX1, ENOX2, ENPEP, ENPP1, ENPP2, ENPP3, ENTPD2, ENTPD5, ENTPD6, ENTPD8, ENTR1, ENY2, EOLA2, EP300, EP400P1, EPAS1, EPB41, EPB41L1, EPB41L2, EPB41L4A, EPB41L4B, EPB41L5, EPC1, EPC2,
EPCAM, EPDR1, EPG5, EPGN, EPHA1, EPHA2, EPHA4, EPHA5, EPHB1, EPHB3, EPHB4, EPHB6, EPHX1, EPHX2, EPM2A, EPM2AIP1, EPN1, EPN3, EPO, EPOR, EPPK1, EPRS1, EPS15, EPS15L1, EPS8,
EPS8L1, EPS8L2, EPSTI1, ERAL1, ERAP1, ERBB2, ERBB3, ERBIN, ERC1, ERC2, ERCC1, ERCC3, ERCC4, ERCC5, ERCC6L2, ERCC8, ERF, ERFE, ERG28, ERGIC1, ERGIC2, ERGIC3, ERI1, ERI2, ERICH1,
ERICH4, ERICH6, ERLEC1, ERLIN1, ERLIN2, ERMAP, ERMARD, ERMN, ERMP1, ERN1, ERO1B, ERP27, ERP29, ERRFI1, ERV3-1, ERVK3-1, ERVMER34-1, ESAM, ESCO1, ESCO2, ESD, ESF1, ESPN, ESPNL, ESR1,
ESRP1, ESRP2, ESRRA, ESYT1, ETAA1, ETDC, ETF1, ETFA, ETFBKMT, ETFDH, ETFRF1, ETNK2, ETNPPL, ETS1, ETS2, ETV2, ETV3, ETV4, ETV5, ETV6, EVA1A, EVA1C, EVI2A, EVI2B, EVI5L,
EVL, EVX1, EWSR1, EXD1, EXD2, EXD3, EXO1, EXO5, EXOC1, EXOC2, EXOC3L1, EXOC3L4, EXOC4, EXOC5, EXOC6B, EXOC7, EXOSC10, EXOSC3, EXOSC4, EXOSC5, EXOSC6, EXOSC7, EXOSC8, EXOSC9, EXPH5,
EXT2, EXTL2, EXTL3, EYA1, EYS, EZH2, EZR, F10, F11, F11R, F12, F13A1, F13B, F2, F2R, F2RL1, F2RL3, F3, F5, F7, F8, F9, FA2H, FAAH, FAAH2,
FAAP100, FAAP20, FAAP24, FABP1, FABP3, FABP7, FADS1, FADS2, FADS3, FAF1, FAH, FAHD1, FAHD2A, FAM107A, FAM107B, FAM110A, FAM110B, FAM110C, FAM111A, FAM111B, FAM114A1, FAM114A2, FAM117A, FAM117B, FAM120AOS,
FAM120B, FAM131A, FAM131C, FAM133B, FAM135A, FAM13A, FAM13B, FAM149B1, FAM151B, FAM161B, FAM162A, FAM162B, FAM168A, FAM168B, FAM169A, FAM171B, FAM174B, FAM174C, FAM177A1, FAM178B, FAM184A, FAM185A, FAM186A, FAM187A, FAM193B,
FAM204A, FAM20B, FAM20C, FAM216A, FAM217B, FAM221A, FAM222A, FAM222B, FAM227A, FAM227B, FAM228B, FAM234A, FAM234B, FAM240A, FAM3B, FAM3C, FAM43A, FAM43B, FAM47E, FAM50B, FAM53A, FAM53B, FAM53C, FAM76B, FAM78A,
FAM78B, FAM81A, FAM86B1, FAM89A, FAM89B, FAM8A1, FAM91A1, FAM9B, FAM9C, FAN1, FANCA, FANCB, FANCC, FANCD2, FANCE, FANCL, FANCM, FANK1, FAP, FAR1, FARP1, FARP2, FARS2, FARSA, FARSB,
FAS, FASN, FASTK, FASTKD1, FASTKD4, FASTKD5, FAT1, FAT2, FAXDC2, FBF1, FBL, FBLN1, FBLN5, FBLN7, FBN1, FBRS, FBXL12, FBXL14, FBXL16, FBXL17, FBXL18, FBXL2, FBXL20, FBXL22, FBXL3,
FBXL5, FBXL9P, FBXO10, FBXO11, FBXO15, FBXO16, FBXO17, FBXO2, FBXO22, FBXO24, FBXO27, FBXO28, FBXO3, FBXO30, FBXO31, FBXO33, FBXO34, FBXO36, FBXO38, FBXO39, FBXO4, FBXO44, FBXO45, FBXO46, FBXO48,
FBXO5, FBXO6, FBXO7, FBXO8, FBXW11, FBXW2, FBXW5, FBXW8, FBXW9, FCAMR, FCER2, FCF1, FCHO2, FCHSD2, FCMR, FCRL2, FCRL4, FCRL5, FCRLA, FCRLB, FCSK, FDPS, FDX2, FDXR, FEM1A,
FEM1B, FEN1, FER, FERMT1, FERMT2, FERMT3, FERRY3, FETUB, FEZ2, FEZF1, FFAR4, FGA, FGB, FGD2, FGD4, FGD6, FGF1, FGF11, FGF17, FGF18, FGF19, FGF21, FGF5, FGF7, FGF9,
FGFBP3, FGFR1OP2, FGFR4, FGFRL1, FGGY, FGL1, FGR, FH, FHAD1, FHDC1, FHIP1A, FHIP2A, FHL1, FHL2, FHL5, FHOD3, FIBCD1, FIBP, FIG4, FIGN, FIGNL1, FIRRM, FITM1, FITM2, FIZ1,
FJX1, FKBP10, FKBP14, FKBP15, FKBP1A, FKBP1B, FKBP2, FKBP3, FKBP4, FKBP7, FKBP8, FKBP9, FKBPL, FKSG49, FKSG59, FKTN, FLACC1, FLAD1, FLCN, FLII, FLJ20019, FLNA, FLNB, FLNC, FLOT1,
FLOT2, FLRT2, FLRT3, FLT3, FLT3LG, FLVCR2, FLYWCH1, FLYWCH2, FMC1, FMN1, FMN2, FMNL2, FMNL3, FMO1, FMO4, FMO5, FN1, FN3K, FNBP1, FNBP1L, FNDC11, FNDC3A, FNDC3B, FNDC5, FNDC8,
FNIP1, FNIP2, FNTA, FNTB, FOLH1, FOLR3, FOS, FOSB, FOSL1, FOSL2, FOXC1, FOXD1, FOXD2, FOXH1, FOXJ3, FOXK2, FOXL1, FOXM1, FOXN2, FOXN3, FOXN4, FOXO3, FOXP1, FOXP2, FOXP4,
FOXRED1, FOXRED2, FPGS, FPGT, FPR1, FRA10AC1, FRAS1, FRAT1, FRAT2, FRG1, FRMD3, FRMD4A, FRMD4B, FRMD5, FRMD6, FRMD8, FRMPD2, FRRS1, FRS2, FRS3, FRY, FRYL, FRZB, FSAF1, FSCN1,
FSCN2, FSD1, FSD1L, FSD2, FSIP1, FSIP2, FST, FSTL3, FTCDNL1, FTH1, FTL, FTO, FUBP1, FUCA1, FUCA2, FUOM, FURIN, FUS, FUT1, FUT3, FUT5, FUT7, FUT8, FUT9, FUZ,
FXR1, FXYD1, FXYD2, FXYD7, FYB1, FYB2, FYN, FZD1, FZD2, FZD5, FZD6, FZD7, FZD8, FZD9, FZR1, G0S2, G2E3, G3BP2, G6PC1, G6PC3, G6PD, GAA, GAB1, GAB2, GAB3,
GABARAP, GABARAPL1, GABARAPL2, GABBR2, GABPA, GABPB1, GABPB2, GABRE, GABRP, GABRQ, GAD1, GADD45A, GADD45B, GADD45G, GADD45GIP1, GAL3ST1, GAL3ST2, GALC, GALE, GALK2, GALM, GALNS, GALNT10, GALNT11, GALNT12,
GALNT15, GALNT16, GALNT18, GALNT2, GALNT3, GALNT4, GALNT5, GALNT6, GALNT9, GALNTL5, GALT, GAMT, GAN, GANAB, GANC, GAPDH, GAPVD1, GAR1, GAREM2, GARIN2, GARIN3, GARIN5A, GARS1, GAS1, GAS2,
GAS2L1, GAS2L3, GASK1A, GASK1B, GATA1, GATA4, GATAD1, GATAD2A, GATAD2B, GATB, GATC, GATD1, GBA1, GBA2, GBE1, GBP3, GBP4, GBP5, GBP6, GBX2, GCA, GCAT, GCC2, GCDH, GCFC2,
GCH1, GCHFR, GCK, GCLC, GCLM, GCM1, GCN1, GCNT1, GCNT3, GCSAM, GDE1, GDF11, GDF15, GDF2, GDF3, GDF5, GDI2, GDPD3, GDPD4, GDPD5, GDPGP1, GEM, GEMIN2, GEMIN6, GEMIN7,
GEMIN8, GEN1, GET3, GET4, GFAP, GFER, GFI1B, GFM1, GFM2, GFOD1, GFPT1, GFPT2, GFRA2, GFRA3, GFUS, GGA1, GGA2, GGA3, GGACT, GGCX, GGH, GGNBP2, GGPS1, GGT1, GGT5,
GGT6, GGTLC2, GH2, GHDC, GHRHR, GHRL, GID8, GIGYF1, GIGYF2, GIMAP2, GIMAP8, GIN1, GINM1, GINS1, GIP, GIPC1, GIPC2, GIT1, GJB3, GJB7, GK, GKAP1, GLA, GLB1L, GLCCI1,
GLDC, GLE1, GLG1, GLI1, GLI4, GLIPR1, GLIPR1L2, GLIS3, GLMN, GLMP, GLO1, GLOD4, GLRA1, GLRX, GLRX2, GLRX5, GLS, GLS2, GLT8D1, GLT8D2, GLTPD2, GLUD1, GLUD2, GLUL, GLYATL1,
GLYCTK, GLYR1, GM2A, GMDS, GMEB2, GMFB, GMFG, GMNN, GMPPB, GMPR, GNA12, GNA13, GNAI1, GNAI3, GNAL, GNAO1, GNAQ, GNAS, GNB1L, GNB2, GNB4, GNB5, GNE, GNG11, GNG3,
GNG4, GNG5, GNL1, GNL3, GNMT, GNPDA1, GNPTAB, GNPTG, GNRH1, GNRH2, GNS, GOLGA1, GOLGA2, GOLGA3, GOLGA7, GOLGA8A, GOLGA8M, GOLIM4, GOLM2, GOLPH3, GOLT1B, GON4L, GON7, GOPC, GORAB,
GORASP1, GOSR1, GOT1, GOT2, GP2, GP6, GPAA1, GPALPP1, GPAM, GPANK1, GPAT3, GPATCH11, GPATCH2, GPATCH3, GPATCH4, GPBAR1, GPBP1, GPBP1L1, GPC1, GPC3, GPC4, GPC6, GPCPD1, GPD1, GPD1L
